ZNF772 (zinc finger protein 772)
Homo sapiens, ChEA3, GTEx co-expression library

Content: the 300 genes whose expression follows the factor's most closely across GTEx samples

Co-expressed genes (300):
ZNF132, VN1R1, ANKRD26, MAPDA, ZNF41, GIN1, MICU2, ZNF253, SLC25A46, MRPL50, ZBED8L, MRS2, GFM2, ZC3H8, RPP14, TUBGCP4, LYRM7, NKAPD1, LINC00515, PEX12, CCDC43, DPF3, ZIK1, IMMP1L, CNOT7,
BCDIN3D-AS1, ZNF547, OSGEPL1, UBFD1, ARL14EP, MRPS30, COQ3, RRAGD, RPAP2, NDUFAF6, UQCC1, FKBP3, ZKSCAN8P1, RTN4IP1, PTCD2, LYRM2, GFM1, MSANTD4, PTGR2, STARD7, EEF1A2, ZFP3, DTWD2, UQCC6, PFKM,
VDAC1, TUBA8, TIMM21, CUL5, L2HGDH, MRPS28, GUF1, EARS2, OPA1, SUCLA2, PDHX, VWA8, MAP10, ZNF285, RANBP6, TARS2, DCUN1D2, ELP3, CLASP1, RBM18, ERAL1, ZNF181, NIPSNAP2, MRPS31, PDE4DIP,
TRMT61B, SCRN3, USP22, BIVM, FAN1, BTBD1, NDUFS1, ZNF197, PKIA, TMEM161B-DT, TOGARAM1, MTRES1, CECR2, RCHY1, ZNF614, GOT2, GRSF1, XTBD1, ORC3, MRPL40, APOO, GTPBP10, VBP1, MTERF3, TMEM201,
COPS4, SNHG33, METTL15, PTCD3, DCLRE1A, ZNF551, NDUFA7, MRPS33, UBE3A, FNDC5, HOMER1, ATPAF1, ACADM, VDAC3, SENP8, CCDC28B, CISD1, ZNF542P, HMG20A, CLCN4, ZNF549, SLC25A12, TATDN3, OPA3, GPATCH8,
DMAC1, C5orf22, SCHIP1, ZYG11B, DIS3L, POLR3A, MRPL57, NARS2, CEBPZOS, ASNSD1, SMIM30, FXR2, LRPPRC, MRPS17, VTA1, C17orf75, MRPL15, ISCA2, DNAJC28, UCHL5, PNPT1, ZNF776, KRABD2, FOCAD, FAM50B,
POLR1G, SPTB, ACO2, NDUFAF1, HBS1L, ZNF283, ZNF419, LINC01719, SLC9A7, CIPC, DENND5B, QRSL1, ZNF594, MED9, PDK2, OBSCN, MRPL46, LRRC2, NNT, KCNJ12, NAA30, METTL2B, TMEM143, MIEF2, ZNF843,
NDUFA5, UBR3, COQ5, TSFM, OTUD6B-AS1, AFG3L2, PROB1, PARVB, GNRHR2, PTGES2, URB1-DT, CSNK2A1, CRKL, NDUFB5, SNRNP25, ZNF530, NUDT6, DLAT, ASF1A, ZNF585A, TIGD7, FAM78B, PDCD2L, ZNF605, ATP5F1A,
SLC25A5-AS1, DUSP26, ZNF790, SNHG21, MIR3936HG, MRPS9, MRPL19, CNOT4, ZNF671, THEM4, ZSCAN30, MYOM3, USP28, FASTKD5, MSI2, DNAJA3, ANO5, MRPS7, SMYD1, MISO1, LINC00471, GLMN, USP13, ANK1, FERRY3,
DNAJC24, ABHD10, FASTKD1, TSLIG3B, SP4, LINC01128, COX17, ZNF510, ZNF774, ZC3HC1, MRPL44, CACNA2D1, FBXL17, DDX1, SRL, MRPS18B, SCN1B, TARS3, MRPL1, IDI2-AS1, EXOC3-AS1, COQ10A, PSMD14, POPDC3, TRIM54,
HSDL1, SIRT4, EYA4, RRM2B, CEP20, OLA1, MRPL35, ZNF106, PNPLA4, OGDH, ZNF420, KCNJ11, UQCRHL, UBE2D4, COQ6, ACTN2, NXPE3, KIFBP, ACYP2, WDR12, PPID, KPNA3, NDUFB3, HADHB, POLR3F,
PLA2G4C, SDHAF4, GEMIN2, COA6, MYPN, UNC45B, NT5C1A, SUPV3L1, YAF2, FTCDNL1, ZNF112, DDAH2, TRIM32, PLPP7, ZKSCAN2, UQCRFS1, MLH1, ZNF407-AS1, BOLA3, PRKN, NDUFAF4, ASB8, THAP10, ZNF527, ZNF302
